Organism: Homo sapiens
Source: Harmonizome dataset GEO Signatures of Differentially Expressed Genes for Diseases
Set type: disease perturbation
Association: gene-disease associations by differential expression of gene following disease perturbation
Measurement: gene expression by microarray

Increased expression (300):
LOC391322, MSL3, CECR7, ESRRA, TM4SF5, TCN2, HYAL1, SKI, PITPNM1, TUBGCP2, ACO1, PTPN3, TSPO2, IDS, WDR62, CCIN, MRPL3, IMPA2, SLC25A11, NECAB3, TONSL, AFG3L1P, MYO16, ADAR, GRIP2,
ADORA2B, CROCC, ADRA2A, SZRD1, SDR39U1, SLC16A5, ADCY1, CAV2, THY1, RAP1A, SMYD5, ZNF202, CACTIN, CEBPG, PTPRK, MRPL23, SETD1B, TNNT3, MADD, TPMT, CD69, DAZL, SNTB2, DIAPH1, PIM1,
CPZ, SLC6A15, ARHGEF15, BMS1, ZBTB17, LLGL2, RXRB, ZNF101, GPLD1, PHGDH, PTK2, PLPP2, MUC3A, SLIT2, MATN1, ZNHIT1, SLC6A3, KLHL35, CACNB3, SLC6A8, CCHCR1, DENND4B, POLD4, KAZALD1, HLA-DOA,
FRMPD4, MYOM1, CHD8, PCNX2, PPFIBP2, GNPDA1, BRSK2, KCNC4, TLX2, MMRN1, SEMA4D, ACD, RNASE2CP, ECHS1, ARAF, SCAPER, RPRD2, IL4, CP, KRT17, PCBP3, GCDH, LCN1, LRP6, DPF1,
COL4A2, BATF, ADGRB2, KIAA0408, TCL1A, THOP1, CYP3A7, FEV, CNTN2, PLA2G6, TCIRG1, BPHL, SLC35B1, PPT2, DUSP9, PDXDC1, TOP3B, STAR, FGR, FEM1C, ETV4, TRRAP, PIN4, RARG, SMTN,
SPN, ADAMTS3, TMEM94, VAPB, CRYAB, RAB11FIP3, JAG1, MARCO, MTHFR, MFAP2, ZNF337, DAPK2, CTF1, ABCC5, CCL3, GJB1, LTB, THBS2, CXCR2, SLC19A1, GJB3, GNAS, PTGDR2, RPH3A, AIP,
ZNF391, SIGLEC7, MYL6, CRTC1, CXCL3, GPR50, B3GALT5, ZDHHC3, CRH, TOM1, CEP152, HMGCS2, LOC100507424, CHP1, CYP2C8, QPCT, CLPTM1, METTL13, KCNAB2, SRRT, ISLR, GPR161, LAIR1, MC2R, CYP4F12,
FGFR1, MOGS, RALB, CRIPTO, CASP2, CSHL1, ACO2, PAX3, SLC22A13, USP19, PKIA, MAG, PRKD2, SQSTM1, FOXN1, TOB2, EDA, CUBN, ALG3, ANXA6, SNRNP70, GBX1, EGR1, CHKB, CX3CR1,
CA11, RBM6, CD300A, DLST, CSK, MCRS1, GDF5, SOX1, IFFO1, MYC, COX8A, SAG, PHB2, MORC2, SLC24A1, ATP10B, GLDC, PPP1R13B, TCP10L3, TGFA, CCL19, SEMA3F, IGKV1OR2-118, IL24, RPS26,
CADM4, AGFG2, KRT7, NME1, PARVB, AQP5, EBP, CHRNE, IGLL1, SIT1, RAP1GAP, CDC23, HAB1, TST, DMWD, PRSS2, FOXO1, CAPN3, INHBB, HSF4, GAB1, KHNYN, ACVR1B, RCE1, ZFYVE26,
PRKX, TCOF1, AHNAK2, CARD10, PRB1, DVL1, MYO9B, ARHGEF1, HACL2, SH3BP1, ICA1, APOC4, CAPNS1, LMO2, SPTB, PLAU, POU2F2, TPD52L2, SLC4A2, IER2, PHF21A, MKNK1, CDC6, PICK1, CAMK2B,
HCLS1, BAMBI, MT3, SULT4A1, C1QL1, ACP1, SOD3, NNT, ALDOC, CA4, MAT1A, RHBDF1, DOC2B, TTC22, PRAF2, P2RX1, UBN1, PNMT, ENO1, ATP5MC1, POM121L1P, SLC1A7, CPSF4, KIF13B, ZMIZ2

Decreased expression (300):
SUSD6, SOD1, THSD7A, KLHL9, PABPN1, GET1, PAM, PFN2, PLA2G15, PTDSS1, GDI2, MARK3, ATP11B, IQGAP2, FAM50B, HDLBP, PLCE1, MORF4L2, SEMA5A, GLOD4, SH2B1, SMG7, HSP90B1, FER, CLEC16A,
APLP2, SRGAP2, F2R, TAX1BP1, SKP1, RAC1, SSB, ST3GAL6, HSP90AA1, GPNMB, TGFBR3, HSPA2, ARF6, UBE2D2, FIG4, RETREG3, GABPB1, CRIM1, COLQ, TLK1, XBP1, COL4A5, COG7, CREBL2, IPO7,
SRSF3, SAP18, SUB1, EHBP1, SART3, ARHGEF18, CHD9, BRD3, ARB2A, CREB3L2, AFAP1, LAPTM4B, BLCAP, GSK3B, CLIP3, FOXC1, ESS2, TSPAN8, KBTBD11, CDKN1C, TMED10, CTNNA1, CDK14, BTD, DAG1,
GFPT1, TOP2B, ATP1B3, AQP3, BMP2, RAB3GAP1, ASXL1, PARP1, KANK1, COPA, C1orf21, RERE, SBSPON, MXRA7, TARDBP, GULP1, FN1, SUMO2, TSPAN3, SOS2, GYG1, HNRNPA1, FARP2, PRDX1, TOR1AIP1,
DDX3X, TMED5, KDM4A, TSPYL4, RABGGTB, TMEM131, TRAM2, ACIN1, MAN2A2, LPIN1, PRRC2B, TOB1, HTATSF1, ZNF264, SNRPG, CAP2, SORL1, H1-10, GMDS, KLK7, MYH9, POLA1, FNBP1, YWHAE, TOMM20,
HSPA12A, TLK2, VCL, SEPTIN7, DESI2, CLIC5, GDI1, CHD3, HMGN1, MAP1B, GNB1, GAB2, HDAC2, VTI1B, CDC16, TGOLN2, YWHAQ, HYOU1, VEGFA, PGRMC1, SEC22B, LTBP4, IFT25, DCAF8, LRP10,
NFATC3, UBXN2B, HNRNPC, ZMPSTE24, PSMC2, EXOC3, PTPRO, TNNC1, FAT1, POLR3D, C11orf58, TBCB, MTMR3, PPP2CB, TUBB3, RRAGA, MME, CIRBP, CTNND1, ITGA3, PEX11B, STK24, OPTN, F3, SH3GLB1,
HMGN4, MFN2, ESYT1, AOPEP, SUMO1, FZD2, TUBB2A, SMAD1, UBE2S, PSMD10, DEK, USP33, ZNF207, FPGT, RHOBTB2, TRAPPC8, FTO, RBBP4, VDAC2, GLUL, AHSA1, GNG5, DSTN, ZBTB20, NARS1,
PHLPP2, NFE2L1, EIF4A3, KHDRBS1, RPS24, SRSF10, ELOC, TPX2, GJA1, DTX4, USP46, LEPROT, MCM6, CDC42EP3, HNRNPH2, MXRA8, PALLD, FHL1, TCTA, EID1, DDHD2, SEPTIN11, FANCL, B4GALT2, FOXJ2,
BEX4, AMFR, LUC7L3, IMMT, SPTAN1, TYRO3, OXSR1, BNIP2, GANAB, SEPTIN2, TCF12, TSNAX, SIX1, ATIC, NCSTN, GNG12, PTGER4, PIK3CB, CTBP1, PSMD2, UBE2E3, LOXL1, PGAM1, PAWR, RBMS1,
LARGE1, EIF3M, NPHS1, NFASC, TSR2, HOXD1, FAM20B, PODXL, SRSF9, RNF103, ZNF146, PKD1, FERMT2, URI1, CFH, TFDP1, KIAA0232, BCLAF1, MLEC, PTP4A2, MFAP1, NCKAP1, NPC2, DDX1, PPFIA4,
ETF1, CDS1, R3HDM2, RABGAP1L, MYLK, FOXD1, DAPK1, PRPS1, TBCA, RAP1B, CLIP1, IARS1, MYO1B, UTRN, METTL3, NONO, BLVRB, PSIP1, ANXA2P1, HIVEP2, DST, ANKRD46, RNF11, SACM1L, MEGF9

Set: Diabetic Nephropathy_Renal Tissue_GSE1009
Study: GSE1009
Link: http://www.ncbi.nlm.nih.gov/geo/query/acc.cgi?acc=GSE1009
